activin receptor activity, type II (GO:0016362)
Homo sapiens, miEAA, GO Annotations indirect mature

microRNAs (137):
hsa-let-7a-3p hsa-let-7b-3p hsa-let-7f-1-3p hsa-miR-100-3p hsa-miR-100-5p hsa-miR-101-3p hsa-miR-103a-2-5p hsa-miR-103a-3p hsa-miR-106b-5p hsa-miR-107 hsa-miR-125b-1-3p hsa-miR-126-3p hsa-miR-1277-5p hsa-miR-128-3p hsa-miR-129-5p hsa-miR-1301-3p hsa-miR-1304-3p hsa-miR-1304-5p hsa-miR-130a-3p hsa-miR-134-3p hsa-miR-135a-5p hsa-miR-135b-5p hsa-miR-140-3p hsa-miR-141-3p hsa-miR-153-3p
hsa-miR-17-5p hsa-miR-181a-5p hsa-miR-181b-5p hsa-miR-181c-5p hsa-miR-181d-5p hsa-miR-190a-3p hsa-miR-192-5p hsa-miR-194-5p hsa-miR-196a-5p hsa-miR-196b-5p hsa-miR-19a-3p hsa-miR-19b-3p hsa-miR-200c-3p hsa-miR-203a-3p hsa-miR-2054 hsa-miR-20a-5p hsa-miR-20b-5p hsa-miR-21-5p hsa-miR-215-5p hsa-miR-221-3p hsa-miR-23b-3p hsa-miR-26b-5p hsa-miR-27a-3p hsa-miR-27b-3p hsa-miR-297
hsa-miR-29b-1-5p hsa-miR-300 hsa-miR-302b-5p hsa-miR-302c-3p hsa-miR-302d-5p hsa-miR-3127-3p hsa-miR-32-5p hsa-miR-329-5p hsa-miR-335-5p hsa-miR-361-3p hsa-miR-3615 hsa-miR-3685 hsa-miR-369-3p hsa-miR-374a-5p hsa-miR-374b-5p hsa-miR-381-3p hsa-miR-384 hsa-miR-3927-3p hsa-miR-4263 hsa-miR-4282 hsa-miR-4310 hsa-miR-4326 hsa-miR-4451 hsa-miR-4464 hsa-miR-452-5p
hsa-miR-4659a-3p hsa-miR-4659b-3p hsa-miR-4666a-3p hsa-miR-4676-3p hsa-miR-4693-5p hsa-miR-4712-5p hsa-miR-4716-5p hsa-miR-4748 hsa-miR-4761-5p hsa-miR-4772-3p hsa-miR-4799-5p hsa-miR-490-5p hsa-miR-5011-5p hsa-miR-5047 hsa-miR-5087 hsa-miR-511-3p hsa-miR-519d-3p hsa-miR-545-5p hsa-miR-548a-3p hsa-miR-548ar-3p hsa-miR-548az-3p hsa-miR-548c-3p hsa-miR-548e-3p hsa-miR-548f-3p hsa-miR-550b-3p
hsa-miR-5571-5p hsa-miR-5582-3p hsa-miR-567 hsa-miR-5692b hsa-miR-5692c hsa-miR-574-5p hsa-miR-576-5p hsa-miR-577 hsa-miR-6134 hsa-miR-6509-5p hsa-miR-6516-5p hsa-miR-6736-3p hsa-miR-6749-3p hsa-miR-6756-3p hsa-miR-6780a-3p hsa-miR-6787-3p hsa-miR-6800-3p hsa-miR-6800-5p hsa-miR-6802-5p hsa-miR-6831-5p hsa-miR-6867-5p hsa-miR-6875-3p hsa-miR-6881-3p hsa-miR-6890-3p hsa-miR-7-5p
hsa-miR-7114-5p hsa-miR-7156-3p hsa-miR-7157-5p hsa-miR-770-5p hsa-miR-7854-3p hsa-miR-892c-3p hsa-miR-92a-3p hsa-miR-92b-3p hsa-miR-93-3p hsa-miR-93-5p hsa-miR-944 hsa-miR-98-3p
